Organism: Sus scrofa
Source: Gene Ontology annotations
Aspect: biological process
Evidence codes: IEA electronic annotation

Genes annotated directly (1):
- PTPN23 (protein tyrosine phosphatase non-receptor type 23): involved in, IEA

GO term: positive regulation of homophilic cell adhesion
Any process that activates or increases the frequency, rate or extent of homophilic cell adhesion.
Identifier: GO:1903387
Synonyms: up regulation of homophilic cell adhesion; up-regulation of homophilic cell adhesion; upregulation of homophilic cell adhesion
Parent terms: is a positive regulation of cell-cell adhesion; is a regulation of homophilic cell adhesion
Regulates: positively regulates homophilic cell-cell adhesion
